# negative regulation of substrate adhesion-dependent cell spreading (GO:1900025)

Organism: Mus musculus
Source: miEAA, GO Annotations indirect mature

microRNAs (37):
- mmu-miR-1187
- mmu-miR-129-5p
- mmu-miR-136-5p
- mmu-miR-149-5p
- mmu-miR-190a-5p
- mmu-miR-204-5p
- mmu-miR-211-5p
- mmu-miR-21a-5p
- mmu-miR-320-3p
- mmu-miR-343
- mmu-miR-466a-5p
- mmu-miR-466d-5p
- mmu-miR-466e-5p
- mmu-miR-466f-3p
- mmu-miR-466h-5p
- mmu-miR-466i-5p
- mmu-miR-466j
- mmu-miR-466k
- mmu-miR-466l-5p
- mmu-miR-466m-5p
- mmu-miR-466n-5p
- mmu-miR-466p-5p
- mmu-miR-467f
- mmu-miR-5098
- mmu-miR-5101
- mmu-miR-541-5p
- mmu-miR-543-3p
- mmu-miR-568
- mmu-miR-590-3p
- mmu-miR-669b-5p
- mmu-miR-669f-3p
- mmu-miR-669m-5p
- mmu-miR-694
- mmu-miR-744-5p
- mmu-miR-762
- mmu-miR-875-3p
- mmu-miR-9-5p
